Breast cancer stage II
Homo sapiens, DisGeNET, all sources

UMLS: C0278486
Class: Neoplastic Process

Score below 0.1, mostly text-mined (10):
ERBB2, BRCA1, CSF3, IL6R, NEU1, PTPN2, CCL5, NEURL1, PGRMC2, MIR652
